# GOBP_HEART_VALVE_FORMATION

Organism: Homo sapiens
Source: MSigDB 2026.2.Hs, GO biological process

heart valve formation

Members (14):
- CDH11 (cadherin 11)
- DCHS1 (dachsous cadherin-related 1)
- EFNA1 (ephrin A1)
- GATA4 (GATA binding protein 4)
- GJA5 (gap junction protein alpha 5)
- HEY1 (hes related family bHLH transcription factor with YRPW motif 1)
- NOTCH1 (notch receptor 1)
- OLFM1 (olfactomedin 1)
- RHOA (ras homolog family member A)
- SCX (scleraxis bHLH transcription factor)
- SMAD4 (SMAD family member 4)
- TBX20 (T-box transcription factor 20)
- TWIST1 (twist family bHLH transcription factor 1)
- ZFPM1 (zinc finger protein, FOG family member 1)

Exact source: GO:0003188
